Organism: Rattus norvegicus
Source: Rat Genome Database disease ontology annotations
Evidence codes: IDA direct assay; IEP expression pattern; IMP mutant phenotype; ISO sequence orthology

Genes annotated directly (253):
- Tial1: IEP PMID:10700014
- Fgfr2: treatment, IEP PMID:22432030
- Cbs (cystathionine beta synthase): ISO PMID:22212488 | treatment, ISO PMID:22212488
- Mir155: treatment, IEP PMID:33081480
- Ptafr: IEP PMID:17268849 | treatment, IMP PMID:8158141
- Mcfd2: IEP PMID:17610559
- Gad1: disease progression, IEP PMID:20659561
- Ndrg2: ISO from CTD PMID:23451161
- Ccl20: treatment, IMP PMID:19428685
- Nf1: IEP PMID:8820972
- Ptn (pleiotrophin): IEP PMID:9570800
- Kcnj10: IEP PMID:20833221
- Slc17a6: IEP PMID:23458738
- Bad: ISO from CTD PMID:12629175
- Ccnh: IEP PMID:10501206
- Madd: IEP PMID:12625816
- Bbc3: IEP PMID:12913114
- Map4k1: treatment, IDA PMID:18382279; IDA PMID:18498770
- Nqo1: IEP PMID:28169530; IEP PMID:28552673 | treatment, IEP PMID:29017857
- Dusp1: IEP PMID:22197701
- H2ax: treatment, IDA PMID:20830300
- Grin2a: IEP PMID:23212166 | ameliorates, IMP PMID:30885791; ISO PMID:30885791 | treatment, IDA PMID:12932824
- Nfkb1: IEP PMID:9158652
- Slc12a2 (solute carrier family 12 member 2): IEP PMID:27798271
- Ifnb1: ameliorates, IDA PMID:12973019
- Esr2: IMP PMID:23593292
- Ercc6: IEP PMID:10437118
- Wnk2: IEP PMID:27798271
- F12: ISO PMID:16533887 | treatment, ISO PMID:16533887
- Glrx: IEP PMID:10329397
- Flt1: treatment, ISO PMID:17077813
- Fadd (Fas associated via death domain): IEP PMID:18096138
- Ngfr: IEP PMID:11124986
- Ilk: ISO from CTD PMID:15472100
- Adora1: ISO from CTD PMID:23437309
- Kdm1a (lysine demethylase 1A): IEP PMID:20542065
- Abcc6: ISO from ClinVar
- Mbp: IEP PMID:11460777
- Itgam: IEP PMID:19563786; ISO PMID:30123113 | treatment, IEP PMID:22082476; IEP PMID:23844255; IEP PMID:32407868; 3 more
- Cav1: ISO PMID:22007835 | treatment, IEP PMID:22007835
- Ptger2: IEP PMID:16437207
- Ikbkb: treatment, IEP PMID:24261295
- Dusp16: IEP PMID:23280045
- Gpx3: treatment, ISO PMID:30098076
- Slit2 (slit guidance ligand 2): IEP PMID:26764532; IEP PMID:27686659
- Ltc4s: ISO PMID:19280718; ISO PMID:20456754
- Ghsr: IEP PMID:17560544
- Grin2b: IEP PMID:23212166 | ameliorates, IMP PMID:30885791
- Slc17a7: IEP PMID:23458738
- Gp6: ameliorates, ISO PMID:34237320
- Cd40: severity, ISO PMID:15795333
- Ndrg4: ISO PMID:21636852
- Gjb6: IEP PMID:21718970
- Il10: treatment, IDA PMID:24053818
- Htra2: ISO from CTD PMID:15306124 | treatment, IMP PMID:19462455
- Ppp2r5e: treatment, IEP PMID:30712471
- Pecam1 (platelet and endothelial cell adhesion molecule 1): ISO PMID:22382321
- Stat3: IDA PMID:23764464 | exacerbates, IMP PMID:23884942
- Kcnk2: IEP PMID:25062759 | severity, ISO PMID:15175651 | treatment, IDA PMID:24154701
- Socs1 (suppressor of cytokine signaling 1): treatment, IEP PMID:33081480
- Eif2s1: IEP PMID:10541873; ISO PMID:11520898
- Map2k4: IDA PMID:9195981
- Ngb: IEP PMID:16647691; IMP PMID:12621155 | treatment, IEP PMID:23342777; ISO PMID:12621155
- Tnfrsf1a: IEP PMID:11412877 | treatment, IEP PMID:21868309
- Pde4d: IEP PMID:22860212; IEP PMID:33519668
- Camk2a: IEP PMID:12951199; ISO PMID:12199152
- Casp3: IDA PMID:21712070
- Hspb1 (heat shock protein family B (small) member 1): IEP PMID:10559386
- Plat: IEP PMID:15882815
- Robo1: IEP PMID:26764532; IEP PMID:27686659 | disease progression, ISO PMID:23473743
- Plxnd1: ameliorates, IMP PMID:30653356
- Hspa5: treatment, IEP PMID:25632565
- Creb1: IDA PMID:10077326
- Cbl (Cbl proto-oncogene): treatment, IDA PMID:18773943
- Gch1: treatment, IMP PMID:9920651
- Bex3: IEP PMID:11124986
- Cycs: ISO from CTD PMID:11333366
- Plau: IDA PMID:19952306; IEP PMID:21375013
- Myb: IEP PMID:24828495
- Got1: treatment, IDA PMID:20145654; ISO PMID:21361730; ISO PMID:24407245
- Notch1: treatment, IEP PMID:30258350
- Itgb3: IEP PMID:18638458
- Csf3: treatment, ISO PMID:12624302
- Tfpi: treatment, ISO PMID:18067952
- Ireb2: treatment, IEP PMID:37839303
- Vwf: treatment, IDA PMID:22771326
- Jak2: IDA PMID:23764464
- Sgk1: IEP PMID:15046873
- Adamts1: IEP PMID:16630594
- Mt1a: IEP PMID:10884303
- Fto: IEP PMID:32426101; IEP PMID:36479246; ISO PMID:34413770
- Nos1: IDA PMID:23806217; IEP PMID:26607632
- Cdkn2a: ISO PMID:11438580
- Atp5f1b (ATP synthase F1 subunit beta): IEP PMID:21950801
- Havcr2: treatment, IEP PMID:24771108
- Adarb1: IMP PMID:16504947
- Daxx: IEP PMID:18096138 | treatment, IDA PMID:17967739
- Fmr1: IEP PMID:22817682
- Parp1: IEP PMID:19840223 | treatment, IDA PMID:19840223
- Coq7: severity, ISO PMID:20170652
- Ptpn13: IEP PMID:18096138
- Bcl2: IEP PMID:18083315; IEP PMID:26607632 | treatment, IDA PMID:16732092
- Axin2: treatment, IEP PMID:31650542
- Serpinf1 (serpin family F member 1): treatment, ISO PMID:18624913
- Sirt6: IEP PMID:23899523
- Gamt: ameliorates, ISO PMID:24004504
- Bcl2l2: IEP PMID:10724126 | treatment, ISO PMID:12571640
- Ogg1: IEP PMID:14600440
- Fgfr1 (Fibroblast growth factor receptor 1): IEP PMID:8858623
- Hrh2: IEP PMID:16181737
- Wnk1: IEP PMID:27798271
- Mfn2: IEP PMID:25147362
- Pdyn: IEP PMID:8914861
- Shh: IEP PMID:26607632
- Dbn1: IEP PMID:8583659
- Bdnf: treatment, IDA PMID:33227709
- Notch3: ISO from ClinVar PMID:25741868
- Nrg1: ameliorates, ISO PMID:30206770 | treatment, ISO PMID:31560696
- Ang: treatment, IEP PMID:30258350
- Sod2: ISO from CTD PMID:11333366 | treatment, IEP PMID:30716316
- Lcn2: IEP PMID:24916903; IEP PMID:29122651
- Ccl2: IEP PMID:7860708 | treatment, IDA PMID:21487414
- Bace1: IEP PMID:15120577
- Nefl: IEP PMID:8726968
- Il1rn: IDA PMID:15837124; ISO PMID:20412072
- Tlr4 (toll-like receptor 4): treatment, ISO PMID:22800826
- Sema3e: disease progression, IEP PMID:30653356
- Apoe: IEP PMID:19623195
- Sox2: IEP PMID:26607632
- Dll4: ameliorates, ISO PMID:31927543 | disease progression, IEP PMID:30653356 | treatment, IEP PMID:30258350
- Ank2: IEP PMID:9202331
- Pax6: IEP PMID:24114637
- Htt: IEP PMID:12957494
- Nono: ISO PMID:29426953
- Mbd3: IEP PMID:12421618
- Rack1: IDA PMID:24007266
- Nrp1: IEP PMID:33675584
- Elane: treatment, IMP PMID:19168036
- Tia1: IEP PMID:16055272
- Casp8: IEP PMID:18096138 | treatment, IEP PMID:30148677
- Ocln: treatment, IEP PMID:28396190
- Ercc1: treatment, ISO PMID:19440222
- Slc17a8: IEP PMID:23458738
- F11r: treatment, IEP PMID:22868201
- Trpm2: IEP PMID:16777714
- Tlr2: onset, IEP PMID:31056875 | treatment, ISO PMID:22800826
- Casp9: IEP PMID:15246841; IEP PMID:21712070; ISO from CTD PMID:11333366
- Bnip3 (BCL2 interacting protein 3): IEP PMID:14972662
- Ahr: treatment, IMP PMID:32913241
- Hspa8: IEP PMID:9425004
- Robo4: IEP PMID:26764532
- Hnrnpa2b1: IEP PMID:20421594
- Lmna: IDA PMID:17683050
- Serpine1: treatment, IDA PMID:26851971
- Mir126a (microRNA 126a): exacerbates, ISO PMID:28101763
- Bax: treatment, IEP PMID:21167243
- Robo2: IEP PMID:27686659
- Hnrnpab: treatment, IDA PMID:22366221
- Chka: IEP PMID:16300643
- Ltbp1: treatment, IEP PMID:11720783
- Pawr: IEP PMID:14705148; ISO PMID:11323519
- Rps6: IDA PMID:26556340
- Lpar1: treatment, IDA PMID:17173873
- Il1b: IDA PMID:23147509; ISO PMID:22284622
- Prkn: ISO PMID:12415119
- Gja1: IEP PMID:23328809 | treatment, ISO PMID:22812228
- Sod1: ISO from CTD PMID:12629175 | treatment, ISO PMID:17110031; ISO PMID:21531066
- Tnf: IEP PMID:11412877 | treatment, IDA PMID:24053818
- Optn: IEP PMID:24235151
- Cebpa: IEP PMID:9795105
- Nampt: treatment, IMP PMID:28528966; ISO PMID:25603815
- Map3k7: ameliorates, ISO PMID:32078472; ISO PMID:32349637; ISO PMID:32382778; 1 more
- Crem: IEP PMID:12437578
- Trpc6: ISO PMID:23043486 | treatment, IDA PMID:20811149; IDA PMID:23435869
- Ppp1r15a: IEP PMID:15255948
- Hif1a: IEP PMID:20417628 | treatment, IEP PMID:30258350
- Hdac5: disease progression, IEP PMID:28230854
- Nefm: IEP PMID:8726968
- Pten: IEP PMID:12414116
- Ucp2: treatment, IDA PMID:19772611
- Ctla4: ISO from ClinVar PMID:27908448
- Mbd1: IEP PMID:12421618
- Icam1: treatment, IEP PMID:22379785
- Esr1: treatment, IDA PMID:24548484; IDA PMID:25098259
- Mtor: treatment, IEP PMID:30712471
- Cldn5: treatment, IEP PMID:28396190
- Ep300: IEP PMID:22196858 | disease progression, IEP PMID:28230854
- Igf1: severity, IEP PMID:25098324
- Entpd1: IEP PMID:9634555
- Smpd3: IDA PMID:24007266
- Elk1: treatment, IEP PMID:17091294
- Trpv3: ISO PMID:22284622
- Keap1: ISO PMID:21075092
- Cxcl12: IEP PMID:24924806
- Tert: treatment, IDA PMID:21914402
- Mff: treatment, IDA PMID:26116440
- Ccr6: IEP PMID:19428685
- Nos3 (nitric oxide synthase 3): IEP PMID:29298658 | treatment, IDA PMID:29312485; IEP PMID:28944915
- Mt2: IEP PMID:10884303
- Cd40lg (CD40 ligand): severity, ISO PMID:15795333
- Mmp2: IDA PMID:11592852 | treatment, IEP PMID:24828425
- Ntrk2: treatment, IEP PMID:33227709
- Nod2: ISO PMID:20863826
- Acvrl1: IEP PMID:15781474
- Wnk4: IEP PMID:27798271
- Jund: treatment, IEP PMID:9037518
- Hmgb1 (high mobility group box 1): ISO PMID:23288172
- Atf2 (activating transcription factor 2): IDA PMID:10077326; IEP PMID:9813301
- Cab39: IEP PMID:27798271
- Mir223: IMP PMID:31237865
- Mbd2: IEP PMID:12421618
- Nefh: IEP PMID:8726968
- Ager: IEP PMID:22528836; ISO PMID:23288172
- Ank1: IEP PMID:9202331
- Ptger4: IEP PMID:16437207
- Opa1: ISO PMID:22345048 | treatment, IDA PMID:24633199
- Jak1: IEP PMID:10756075
- Mrtfa (myocardin related transcription factor A): disease progression, IEP PMID:28230854
- Ppp1r9a: treatment, IDA PMID:21278085
- Dffb: IEP PMID:11425895
- Mt3: IEP PMID:10069533
- Ptpn5: IEP PMID:24198371 | severity, ISO PMID:24198371 | treatment, IDA PMID:24198371
- Glul: IEP PMID:21371894 | treatment, IEP PMID:21272618; IEP PMID:25365917; IEP PMID:27664163
- Gsr: treatment, IDA PMID:15525350
- Agt: IEP PMID:21934531
- Mir375 (microRNA 375): IEP PMID:33519668
- Xrcc1: treatment, IEP PMID:19840223
- Cdk5: treatment, IEP PMID:28254431
- G6pd: IMP PMID:22580330
- Fas: IEP PMID:18410517; ISO PMID:10972965 | treatment, IDA PMID:18981705; IEP PMID:30301943
- Epo: treatment, IEP PMID:22282883; ISO PMID:24702327
- Mecp2: IEP PMID:12421618
- Nox1: ameliorates, IMP PMID:25617620
- Aifm1 (apoptosis inducing factor, mitochondria associated 1): IEP PMID:14526224; ISO PMID:15087715
- Ptgis: treatment, IMP PMID:27834752
- Eed (embryonic ectoderm development): IDA PMID:24007266
- Casp7: treatment, IEP PMID:25872160
- Gatm: exacerbates, ISO PMID:24004504
- Sin3a: IDA PMID:24063527
- Mdm2: treatment, IDA PMID:24334056
- Pcna: IEP PMID:9757027
- C3 (complement C3): ISO from CTD PMID:23199288 | treatment, IEP PMID:22004711
- Gad2: disease progression, IEP PMID:20659561
- Kmt2a: treatment, IMP PMID:34694864
- Adamts4: IEP PMID:16630594
- Nrxn1: IEP PMID:12437578
- Aqp4 (aquaporin 4): treatment, IEP PMID:24773551; IEP PMID:28396190
- Mmp9: IDA PMID:11592852; ISO PMID:16197500 | treatment, IEP PMID:23046750; IEP PMID:24773551
- Map3k5: IEP PMID:23137546
- Parl: severity, ISO PMID:23921894
- Pparg: IEP PMID:18973594; IMP PMID:18378216; IMP PMID:19221220
- Itpr1: IEP PMID:7500836
- Hsf1: IEP PMID:26070787 | treatment, IDA PMID:23528677

Disease: transient cerebral ischemia
A brain ischemia that is characterized by ischemia of brief duration and without resultant tissue death.
Identifier: DOID:224
Synonyms: anterior circulation transient ischemic attack; Brain Stem Ischemia, Transient; Brain Stem Transient Ischemic Attack; Brainstem Transient Ischemic Attack; Brain TIA; Carotid Circulation Transient Ischemic Attack
Parent terms: is a brain ischemia; is a Reperfusion Injury
